Set: xpo1
Organism: Homo sapiens
Source: Harmonizome dataset GeneRIF Biological Term Annotations
Set type: biological term
Association: gene-biological term associations from literature-supported statements describing functions of genes
Measurement: association by literature curation
exportin 1. This cell-cycle-regulated gene encodes a protein that mediates leucine-rich nuclear export signal (NES)-dependent protein transport. The protein specifically inhibits the nuclear export of Rev and U snRNAs. It is involved in the control of several cellular processes by controlling the localization of cyclin B, MPAK, and MAPKAP kinase 2. This protein also regulates NFAT and AP-1. [provided by RefSeq, Jan 2015] (NCBI Entrez Gene Database, 7514)

Genes (3):
- STAT3 (signal transducer and activator of transcription 3)
- OTX1 (orthodenticle homeobox 1)
- XPO1 (exportin 1)
